Disease: Psoriasis of nail
Species: Homo sapiens
Database: DisGeNET, all sources
UMLS: C0406322
Class: Disease or Syndrome

Score below 0.1, mostly text-mined (7):
ADA, CRP, HLA-A, HLA-C, IL10, PHLDA2, MIR4454
